Organism: Mus musculus
Source: Gene Ontology annotations
Aspect: molecular function
Evidence codes: IDA direct assay; IEA electronic annotation; ISO sequence orthology; ISS sequence or structural similarity

Genes annotated directly (5):
- Grin2b: enables, ISS; ISO
- Slc1a3: enables, IDA PMID:7903437
- Cps1 (carbamoyl-phosphate synthetase 1): enables, ISO; IEA
- Grin2d: enables, ISO; IEA
- Gclc (glutamate-cysteine ligase, catalytic subunit): enables, ISS; IEA; ISO

Genes annotated directly: enables, ISO (10):
Cep104, Gad1, Gad2, Glul, Grik1, Grin1, Grin2a, Grin2c, Grm7, Slc1a1

Complexes and other annotated entities (1):
- NMDA receptor complex, GluN1-GluN2A-GluN2B: enables, ISS

GO term: glutamate binding
Binding to glutamate, the anion of 2-aminopentanedioic acid.
Identifier: GO:0016595
Synonyms: glutamic acid binding
Parent terms: is a amino acid binding; is a carboxylic acid binding
